# Abnormal diaphysis morphology

Organism: Homo sapiens
Source: Human Phenotype Ontology gene annotations
Further genes annotated only to more specific terms: 339

An abnormality of the structure or form of the diaphysis, i.e., of the main or mid-section (shaft) of a long bone.

Genes with this phenotype in their diseases (15):
- ANTXR2 (ANTXR cell adhesion molecule 2): Juvenile hyaline fibromatosis (ORPHA:2028, very frequent)
- COL11A1 (collagen type XI alpha 1 chain): Fibrochondrogenesis (ORPHA:2021, very frequent)
- COL11A2 (collagen type XI alpha 2 chain): Fibrochondrogenesis (ORPHA:2021, very frequent)
- GJA1 (gap junction protein alpha 1): Oculodentodigital dysplasia (ORPHA:2710, occasional)
- IDUA (alpha-L-iduronidase): Hurler syndrome (ORPHA:93473, frequent)
- IFT122 (intraflagellar transport 122): Cranioectodermal dysplasia (ORPHA:1515, very frequent)
- IFT43 (intraflagellar transport 43): Cranioectodermal dysplasia (ORPHA:1515, very frequent)
- IFT52 (intraflagellar transport 52): Cranioectodermal dysplasia (ORPHA:1515, very frequent)
- PDE4D (phosphodiesterase 4D): Acrodysostosis (ORPHA:950, frequent)
- PRKAR1A (protein kinase cAMP-dependent type I regulatory subunit alpha): Acrodysostosis (ORPHA:950, frequent)
- RMRP (RNA component of mitochondrial RNA processing endoribonuclease): Cartilage-hair hypoplasia (ORPHA:175, very frequent)
- RPS6KA3 (ribosomal protein S6 kinase A3): Coffin-Lowry syndrome (ORPHA:192, very frequent)
- TGFB1 (transforming growth factor beta 1): Camurati-Engelmann disease (ORPHA:1328, very frequent)
- WDR19 (WD repeat domain 19): Cranioectodermal dysplasia (ORPHA:1515, very frequent)
- WDR35 (WD repeat domain 35): Cranioectodermal dysplasia (ORPHA:1515, very frequent)

Identifier: HP:0000940
Synonyms: Abnormal shape of shaft of long bone; Abnormality involving the diaphyses of the limbs; Abnormality of shaft of long bone of the limbs; Abnormality of the diaphyses; Anomaly of the limb diaphyses; Anomaly of the limb diaphyses morphology
Parent terms: is a Abnormal limb bone morphology; is a Abnormal long bone morphology
Child terms with annotated genes: Short diaphyses (2); Diaphyseal sclerosis (9); Slender long bones with narrow diaphyses (5); Diaphyseal undertubulation (17); Cortical thickening of long bone diaphyses (7); Broad long bone diaphyses (4); Increased density of long bone diaphyses (1); Thin long bone diaphyses (4); Bowing of the long bones (325); Metatarsal diaphyseal endosteal sclerosis (1); Anomaly of the upper limb diaphyses (4); Diaphyseal dysplasia (5); Abnormality of the medullary cavity of the long bones (3)
